Gene list: Top 500 downregulated genes in mouse fat with SARS-CoV-2 infection from GEO GSE162113
Species: Mus musculus
Database: Enrichr library COVID-19 Related Gene Sets 2021
Study: GSE162113
Set type: gene sets from coronavirus studies: infection signatures, host interactors and screen hits
Resource: https://maayanlab.cloud/covid19/

Genes (443):
Aass, Ablim3, Abr, Acot1, Adam19, Adam22, Adam8, Adarb1, Adcy7, Adgrg1, Adra2b, Adra2c, Afdn, Ahdc1, Akap13, Aldob, Alpk3, Amhr2, Amot, Angpt2, Ank3, Ankrd37, Apbb2, Aplnr, Apoa1,
Aqp2, Arhgap25, Arhgap27, Arhgef19, Armc2, Arnt2, Aspn, Atf3, Atg16l2, Atp6v0d2, Atp6v1g2, B4galnt4, Bbs4, Bend7, Bik, Blnk, Bmal1, Bmf, Btbd3, Btg1, Btg2, Cacna1a, Cacna1d, Cacna2d3, Cacng4,
Cadm1, Calml3, Camk2b, Caskin1, Casq2, Cbfa2t3, Cbl, Ccdc157, Ccdc88c, Ccl22, Ccl28, Ccnjl, Cd83, Cd9, Cd93, Cdc7, Cdh1, Cdh16, Cdh23, Cdk18, Cdk20, Cdkn1a, Cenpa, Cep131, Cep170b,
Cep250, Cfap210, Cfap54, Cfap65, Cfap70, Cfap74, Cfi, Cgref1, Chd3, Chd5, Chka, Cimap1b, Ckb, Clic5, Clic6, Clock, Cnot6, Cntrl, Col28a1, Col4a3, Col5a1, Coro2a, Cracr2b, Creg2, Csgalnact1,
Cuedc1, Cux2, Cx3cl1, Cxcr4, Dach1, Dapk1, Dchs1, Dcst1, Dcstamp, Ddit4l, Dgkz, Dll4, Dnah10, Dnaja4, Dnal1, Dnase1l1, Dpep2, Dpysl2, Drc10, Drc12, Dtx4, Ecm2, Egflam, Egfr, Elf3,
Enah, Eno3, Epn2, Esam, Esrrg, F2rl3, Fam43a, Fam81a, Fat3, Fat4, Fbln7, Fbxl20, Fermt1, Fgd6, Fgfr2, Fgfr4, Fmo3, Fnbp1l, Foxj1, Frmpd1, Fryl, Fscn1, Fsd1l, Gabbr1, Galnt6,
Gan, Gga3, Gimap8, Gipc2, Gja1, Gli2, Gls, Glt8d2, Gnao1, Gprasp1, Gramd1b, Gramd4, Havcr2, Hdac11, Hipk1, Hipk2, Hnf4a, Hrk, Hspa2, Hspg2, Iffo2, Ift54, Igf2r, Il7r, Inafm1,
Ino80d, Ints6l, Iqgap3, Itga1, Itgad, Itgax, Itpr1, Itpr2, Ivns1abp, Izumo4, Kcna5, Kcnc2, Kcnd3, Kcnj16, Kcnj2, Kcnk1, Kcnn4, Kif21b, Kirrel3, Kit, Klc4, Klhl3, Kmt2a, Kmt2d, Kndc1,
Ksr1, Ksr2, Lad1, Lama5, Leo1, Limch1, Lmo7, Lnx1, Lonrf3, Lpcat1, Lpin3, Lrrc74b, Lrrc75b, Lrrc8c, Lrrfip1, Lrrn1, Lyrm9, Macf1, Malt1, Maml3, Map1b, Mapt, Marcks, Marf1, Mast3,
Mast4, Matk, Mbd4, Mboat2, Mcoln3, Mdk, Mex3a, Mfap3l, Mfap4, Mgat4a, Mical2, Mif4gd, Miga1, Mink1, Mmd2, Mmp12, Mmp15, Mmp7, Mok, Mpp4, Mrgpre, Mroh1, Ms4a14, Mtcl2, Mturn,
Mxi1, Myl2, Myo10, Myo1e, Myo1f, Myo7b, Myocd, Myof, Nav2, Nbea, Nbeal2, Nfat5, Nfil3, Nin, Noct, Nos2, Notch4, Npas2, Nptx1, Nrep, Nrp2, Nsmf, Nt5e, Ogt, Osbpl3,
P3h2, Pacrg, Padi2, Pald1, Paqr5, Pax8, Pbx1, Pcdh12, Pde4c, Pdgfa, Pdzk1, Pdzk1ip1, Peak1, Pgap1, Ggt1, Phldb2, Pik3c2a, Pip5k1c, Pipox, Pkhd1, Pklr, Pla2g15, Pla2g5, Plekha1, Plekhg1,
Plet1, Plxdc1, Plxna1, Plxnc1, Plxnd1, Pou3f3, Ppp1r1b, Ppp1r36, Prkcb, Prkcd, Prkcg, Prkch, Pkd1, Prom2, Prps2, Prrc2b, Psd4, Ptchd1, Pgf, Ptpre, Rab11fip3, Rab4a, Rab6b, Rapgefl1, Raph1,
Rdh16, Ret, Rgs1, Rgs11, Rgs12, Rgs6, Rgs7bp, Rgs9, Rhbdl3, Rin3, Rnf128, Rnf149, Rnf180, Rnf19a, Rpgrip1l, Rragd, Rrm2, Rusc2, Scn8a, Sec14l1, Sel1l3, Sertad4, Spp1, Sh3pxd2b, Shroom4,
Sipa1l3, Slc15a2, Slc16a10, Slc16a14, Slc17a7, Slc25a13, Slc29a3, Slc37a2, Slc38a5, Slc40a1, Slc47a1, Slc4a8, Slc5a3, Slc6a8, Lat2, Smim1, Sncaip, Snx32, Soat1, Sox4, Sparcl1, Sphk1, Spint1, Spry1, Spsb4,
Sptb, Srgap3, Srsf10, St8sia4, Stac2, Stap1, Stard9, Stk10, Stx3, Syne1, Syne2, Synm, Szt2, Tanc2, Tbc1d8, Tbc1d9, Tcf20, Tead4, Tes, Tesc, Tfdp2, Tgif1, Thbd, Thbs2, Tle2,
Tm4sf19, Tmc5, Tmem132b, Tmem132c, Tmem252, Tmod1, Tnc, Tnfrsf21, Tnip3, Tnni3, Tnnt2, Tox, Trdn, Tril, Trim67, Trpm4, Trrap, Tspan13, Ttc21a, Ttc3, Ttll3, Ttn, Tulp3, Ubd, Ulbp1,
Unc13b, Upf2, Usp43, Vil1, Vsig10, Vsig8, Wdfy3, Wnk3, Wsb1, Xylb, Yap1, Zc3h12c, Zdhhc1, Zfhx2, Zfhx3, Zfp69, Zhx3, Zmym1
